Organism: Homo sapiens
Source: miEAA, GO Annotations indirect mature

microRNAs (142):
hsa-miR-520d-3p hsa-miR-6834-5p hsa-miR-4284 hsa-miR-6129 hsa-miR-548an hsa-miR-338-3p hsa-miR-6779-5p hsa-miR-9-5p hsa-miR-6513-5p hsa-miR-30b-3p hsa-miR-5008-5p hsa-miR-6871-5p hsa-miR-302d-3p hsa-miR-6507-5p hsa-miR-149-3p hsa-miR-1294 hsa-miR-877-3p hsa-miR-20b-5p hsa-miR-7977 hsa-miR-520b-3p hsa-miR-149-5p hsa-miR-30c-2-3p hsa-miR-6867-5p hsa-miR-665 hsa-miR-450a-1-3p
hsa-miR-1226-5p hsa-miR-4257 hsa-miR-526b-3p hsa-miR-6805-3p hsa-miR-370-5p hsa-miR-940 hsa-miR-1827 hsa-miR-3194-3p hsa-miR-1233-5p hsa-miR-6780a-5p hsa-miR-6743-5p hsa-miR-520c-3p hsa-miR-193b-3p hsa-miR-3126-5p hsa-miR-4768-3p hsa-miR-7106-5p hsa-miR-4510 hsa-miR-4747-5p hsa-miR-4538 hsa-miR-103b hsa-miR-6778-5p hsa-miR-6814-5p hsa-miR-6788-5p hsa-miR-5196-5p hsa-miR-6818-5p
hsa-miR-767-3p hsa-miR-486-3p hsa-miR-302c-3p hsa-miR-512-3p hsa-miR-4688 hsa-miR-106b-5p hsa-miR-124-3p hsa-miR-8485 hsa-miR-106a-5p hsa-miR-186-3p hsa-miR-4728-5p hsa-let-7f-5p hsa-miR-520g-3p hsa-miR-7157-5p hsa-miR-671-5p hsa-miR-6133 hsa-miR-603 hsa-miR-3689b-3p hsa-miR-558 hsa-miR-24-3p hsa-miR-3913-5p hsa-miR-4453 hsa-miR-93-5p hsa-miR-4481 hsa-miR-2467-3p
hsa-miR-6734-5p hsa-miR-4731-5p hsa-miR-1273h-5p hsa-miR-887-5p hsa-miR-6785-5p hsa-miR-4745-5p hsa-miR-3689a-3p hsa-miR-4316 hsa-miR-4310 hsa-miR-5691 hsa-miR-7155-3p hsa-miR-9500 hsa-miR-6821-5p hsa-miR-30c-1-3p hsa-miR-1296-5p hsa-miR-490-3p hsa-miR-8080 hsa-miR-302a-3p hsa-miR-150-5p hsa-miR-6893-5p hsa-miR-520h hsa-miR-302e hsa-miR-4478 hsa-miR-548aw hsa-miR-527
hsa-miR-4329 hsa-miR-3136-3p hsa-miR-1305 hsa-miR-5589-5p hsa-miR-584-3p hsa-miR-335-5p hsa-miR-373-3p hsa-miR-519d-3p hsa-miR-302b-3p hsa-miR-20a-5p hsa-miR-17-5p hsa-miR-197-3p hsa-miR-3122 hsa-miR-6799-5p hsa-miR-4524a-3p hsa-miR-4267 hsa-miR-518a-5p hsa-miR-6875-5p hsa-miR-520e-3p hsa-miR-4533 hsa-miR-372-3p hsa-miR-6127 hsa-miR-484 hsa-miR-4722-5p hsa-miR-6130
hsa-miR-3689c hsa-miR-6828-3p hsa-miR-3650 hsa-miR-92a-3p hsa-miR-7160-5p hsa-miR-15b-3p hsa-miR-331-3p hsa-miR-324-3p hsa-miR-8070 hsa-miR-6728-3p hsa-miR-4649-3p hsa-miR-6883-5p hsa-miR-3929 hsa-miR-1304-5p hsa-miR-6808-5p hsa-miR-520a-3p hsa-miR-1193

microRNA set: positive regulation of protein processing in phagocytic vesicle (GO:1903923)
